microRNA set: Map3k14
Species: Mus musculus
Database: miEAA, miRTarBase mature

microRNAs (1):
mmu-miR-149-5p
